# 46,XX sex reversal 4

Organism: Drosophila melanogaster
Source: Alliance of Genome Resources disease annotations
Evidence codes: IEA electronic annotation

A 46,XX sex reversal that has material basis in heterozygous mutation in the NR5A1 gene on chromosome 9q33.3.

Associated genes (1):
- ftz-f1 (ftz transcription factor 1): implicated via orthology, IEA based on NR5A1 (Hsa)

Identifier: DOID:0111764
Synonyms: SRXX4
Parent terms: is a autosomal dominant disease; is a 46,XX sex reversal
